RHOXF2B (Rhox homeobox family member 2B)
Homo sapiens, ChEA3 tissue library, urinary

Content: genes co-expressed with the factor in samples of this tissue

Co-expressed genes (300):
RP5-994D16.11, SHOX, RPLP0P2, RP11-354K4.1, USP8, SLC13A5, SCYL3, ZNF397, GRM6, PCDHB1, CCDC170, FBXO48, NSRP1, CTD-2062F14.2, ZNF835, RP5-928E24.4, GTF2IRD2, ZNF26, ZNF891, PRAM1, ZNF793, RP3-499B10.3, C3orf62, SAG, SLC60A2P1,
ZNF557, KIN, TCHP, VPS53, GPALPP1, RSPH3, ATAD3C, TLCD2, GABPB2, ZNF674, YWHAQP5, TMEM266, AC006509.7, ZBTB8A, TPH1, CHST12, RILPL1, AGO3, ZBTB8B, NKAP, FAM227A, ZNF713, MS4A5, NME6, A1BG,
CYP1A2, UQCRHL, PSMD9, MTND2P12, TRMT10B, IFT81, GDPGP1, BCAS4, DHODH, RPL21P135, RP11-179A10.2, MYCBPAP, RP11-111M22.2, RBM22P2, RAD54L2, TVP23C, DZANK1, MPLKIP, RNF115, GSTT4, RP5-961K14.2, DAPK2, CCDC38, NCBP3, OPRD1,
MPV17L, CTD-2521M24.4, NEK5, TSPAN31, RAD51D, RP11-229P13.2, NEUROD2, RPS6KA6, AP1M1, GATAD1, HAMP, CICP27, RP11-294O2.1, NANOGP1, GMEB1, PAAF1, CACNA1A, ZNF382, ZBTB25, MTND4P30, MORN3, PCBD2, RP11-324H7.1, AICDA, RP11-333E13.4,
CA6, ATXN2, ETFBKMT, DRC8, YIPF4, ZNF70, RP11-290O12.1, SPP2, RP11-483G21.3, AC016712.1, HNRNPA1P54, ARL11, KAT7, TSLIG1, MTND1P10, RP1-217P22.2, ZNF383, TM2D1, PDILT, TAF8, RPAIN, SPATA31C1, LYRM4, SPN, NPAP1P2,
C12orf43, HMGB1P8, SLC35E3, DRAXIN, ADGRD2, IFT20, TRIM72, ABCB9, HINFP, RP11-286N22.8, STRC, PNLIPRP1, C9orf85, WDR31, AMD1P4, CEP112, DDX17, ZNF789, EFCAB11, RBM28, RPS6KA5, IMMP1L, HEMK1, TMEM45A, SPIB,
IZUMO2, SPRYD4, RP11-77H9.1, TCEANC, SMIM7, BTBD7P1, APOBEC3D, CABP4, UBXN2A, ZNF431, NRDE2, ZNF599, EIF3EP2, PNLIPP1, SLC10A5P1, IL12RB1, ARL17B, PPIL6, KLHL33, ZNF556, MDM4, PLA2G2C, RPSAP48, ASB18, ANKDD1A,
SLC25A45, RP11-270M14.1, ZRSR2, ABHD18, SPDYE7P, FAM177A1, MLANA, SLC36A3, TTYH1, ARIH1, AC110926.4, TSLIG3C, BNIP3P28, LRRC69, TSPAN10, DAND5, IDO2, ZNHIT1, RPP14, AC092933.4, CNR2, AL354828.2, NPAP1P3, PMCHL1, ZNF829,
DNAL1, SRSF4, C1orf167, BEND2, RP11-38O23.4, SMAD2, ISLR2, WDR73, TRAPPC2, AK9, FRRS1L, AP006285.1, AP006285.2, SLC19A4P, PCSK7, SRGAP1, TRUB2, DNAAF6, RP11-44F14.1, FAAP24, ARPIN, RABL2B, POM121L7P, ZNF101, TRPC5,
STKLD1, GOSR1, ARHGAP42P4, AC083899.1, PSPN, KB-288A10.17, PSMD10P2, MED17, KCNK6, PHACTR4, SPAG11B, FUT2, TYW5, AL360294.1, ARMC9, SYNPO2L, CYB561A3, P2RX5-TAX1BP3, FCRL2, RP11-1016B18.1, DNAAF1, PBOV1, FBXL18, MAPKAPK5, FBXL20,
CSF2RA, C2orf81, FUT2BP, UNGP1, SLC60A2, GTF2IP11, RNFT2, CFAP97D1, XPNPEP3, PLA2G2D, SLC25A16, ORC4, THAP6, MPIG6B, ZNF7, STMND1, SCAND2P, APOF, OR51E2, PCDHGA8, CCL16, ZNF570, LAT2, PSTK, NLRP12,
AP4S1, PRR27, ZNF506, TMEM68, ZDHHC24, SCAI, RPS6P20, TRIM59, TSSC2, ZFR2, USHBP1, CNKSR3, AC009967.3, OR7D2, REX1BD, CA5A, CHST6, C5AR2, SCLY, METTL21A, RP11-1348G14.1, C15orf40, KCNJ14, MTO1, CIROZ
